Gene set: X chromosome (GO:0000805)
Species: Caenorhabditis elegans
Database: WormEnrichr library GO Cellular Component GeneRIF Predicted zscore
Set type: genes predicted for the term from their co-expression with genes already linked to it

Genes (200):
aap-1, act-2, ani-1, apc-1, apr-1, ari-1.4, aspm-1, athp-1, athp-2, B0205.1, B0205.9, B0432.10, bath-2, bath-30, bltp-2, bmk-1, brc-1, brf-1, bub-3, C08F8.3, C08H9.16, C13G5.2, C16C8.12, C16C8.16, C28A5.1,
C49F5.6, C50B6.3, C50F2.2, ccep-97, cdc-25.1, cdc-5L, cdk-1, cdl-1, ced-4, ced-9, cep-1, cfp-1, chk-1, citk-2, cku-70, clsp-1, ctf-4, cyk-4, D1007.8, deps-1, dnsn-1, dom-3, drsh-1, dsb-2, dscc-1,
dsh-2, eelo-1, efl-1, emb-5, ergo-1, eri-1, F10E9.3, F23D12.2, F26A1.1, F26G1.1, F40F8.11, F41G3.6, F46B6.5, F48A11.4, F55A11.4, F57C9.4, fbxa-206, fcd-2, fem-3, fsn-1, gei-6, gfl-1, gld-3, gldr-2, glp-1,
gon-14, gon-4, gsox-1, H04D03.2, hal-2, har-2, hcp-1, hcp-6, him-1, him-17, hira-1, hpr-17, hrpf-2, hrpk-2, hsr-9, icp-1, ifet-1, ints-7, isw-1, jhdm-1, K09E3.7, kle-2, lag-1, lex-1, lin-35,
lin-54, lin-65, lsd-1, mbtr-1, mcm-10, mcm-3, mcm-4, mcm-7, mdt-8, meg-2, meg-3, meg-4, mei-1, mes-1, mes-4, mip-2, mre-11, mut-7, nasp-2, nefr-1, npp-10, npp-21, npp-3, npp-8, nyn-2,
oops-1, orc-1, orc-4, pash-1, pcmd-1, pcn-1, picc-1, pig-1, plk-1, pola-1, pold-1, pold-2, pole-1, pqn-59, psf-3, R119.1, rad-51, rcor-1, rfc-3, rif-1.1, rmh-1, rnr-1, rod-1, rpb-3, scc-1,
set-21, set-24, set-5, sgo-1, sin-3, ska-1, slfl-3, smc-3, smc-4, smc-5, smc-6, smgl-2, sna-2, snpc-4, spn-4, spr-5, srgp-1, ssup-72, suds-3, supr-1, swsn-2.2, swsn-7, T07F8.4, T09B9.1, T24D1.2,
T26A5.6, taf-11.3, tbp-1, tcab-1, tdpt-1, tim-1, top-2, trcs-2, ubr-5, ulp-2, unc-59, usp-46, vps-39, vrk-1, W03C9.2, wee-1.3, Y119C1A.1, Y24F12A.1, Y37E11AL.3, Y50D4C.6, ythc-2, zen-4, zif-1, ztf-1, ztf-8
